# abnormal facial morphology

Organism: Mus musculus (genes given as human orthologs)
Source: Harmonizome dataset MPO Gene-Phenotype Associations
Set type: phenotype
Association: gene-phenotype associations from phenotyping studies of knockout mice
Measurement: association by various assays depending on phenotype

any structural anomaly of the face (Mammalian Phenotype Ontology, MP_0003743)

Genes (498):
MEGF8, CAPN6, GFY, TGFB1, NXN, KDM4B, CLCN5, EFNA5, ITGA6, CHD7, CDKN1A, PDS5A, PITX2, FAM20C, TBX2, LAMB3, FGF10, SUMO1, AK7, PTHLH, SOX9, BDNF, RPL38, SATB2, EYA1,
RERE, CC2D2A, PAX9, RIPK4, IRF6, COL1A1, SLC4A4, ARID5B, DCN, IFT88, CLPS, SRC, RYR1, LRIG3, FOS, DMP1, PRKRA, HAND2, VAX1, ALX1, NSUN2, KRT16, MEOX2, GAB1, JAG2,
FGF9, LAMA3, FBLN5, GAS1, FZD2, DDR2, VDR, CECR2, GDF11, GTF2I, IGF2BP1, HSPG2, COX6A1, CASP3, PC, FOXC1, TGFB3, SUFU, NPRL3, TWIST1, ANKH, LGR5, RSPO2, SOX5, FGF18,
SC5D, KDF1, INPPL1, NIPBL, PAPSS2, FOXE1, FGFR1, COL2A1, APAF1, PDS5B, EFNB2, SIM2, PGAP1, IDUA, GUSB, MITF, CTSV, SMPD3, PRRX1, WDPCP, GRHL2, LEF1, TGFB2, RUNX2, ZEB1,
LRP4, NPY2R, TBC1D32, KRT6B, ANKRD11, ITGA11, TRPS1, RAF1, SHOX2, SMOC1, DNAI1, XYLT1, CDKN1C, ZNF423, AGPAT2, CPLANE1, HOXA3, ASPH, PDGFC, RDH10, SALL3, FOXA2, GLCE, DSPP, EYA4,
CDK2AP1, MIR140, SLMAP, BPNT2, GSK3B, DSG3, SLC25A21, ADGRA2, SMAD7, BBX, SGPL1, SOSTDC1, KIF27, MET, CCND1, DLG1, CCN2, SMC3, KRT5, IL1R1, CDKN1B, GLG1, NXNL2, CBS, ROR2,
NKX2-3, CDON, GBX2, HOXB2, TBX1, TRAF3IP2, ST14, NPC1, NECTIN1, NOS2, GABRB3, HHAT, BHD, TRAF6, SOS1, MMP2, DLX5, SOX2, CEP290, KLF4, HOXA2, MN1, RAI1, CYP51A1, ATR,
RAD23B, OPA3, GSC, PAX6, AQP3, TP53, TBX10, ENAM, NDST1, FCGBP, PCSK5, LPAR1, SLC20A2, POSTN, EDN1, TACC3, ZIC3, COL10A1, LARGE1, SLC32A1, PAX3, MIA3, CHRD, EDAR, COL7A1,
ITGB4, LUZP1, HOXC13, DPCD, GAD1, MKKS, BMP5, SNAI2, FIG4, EFNB1, FEZF1, TIPARP, SEC23B, ABCA12, STAG1, ZIC5, DNM2, HS2ST1, CREB3L2, DYNC2H1, AMBN, TFAP2A, PCSK6, GALNT3, RAX,
BAZ1B, INSM1, ECE1, MDGA2, RB1, OSR2, FIGN, PNN, TCTN2, RYK, PLXND1, SIX1, SMG1, ZC3HC1, LMNA, TULP3, PHC1, AKR1A1, DNMT3B, PTCH1, TCIRG1, PDGFRA, CACNA1S, ASXL1, FREM2,
OR8A1, GLI2, FGF6, NEK1, AGAP1, ULK4, MMP14, DHCR7, HAPLN1, SCHIP1, HIC1, CLCN7, DHRS3, GLI3, PRICKLE1, PKDCC, FST, CTSK, NPY1R, MSX2, SPRY2, HESX1, SDCCAG8, LTBP3, SP8,
NCOA6, SIRT1, NME5, SLC24A4, BMP7, ANTXR1, PAK1IP1, INHBA, SLC35D1, CDO1, KCNJ2, ALKBH1, SP3, GTF2IRD1, LRP6, EDARADD, JMJD6, CCKAR, BNC2, EXOC3L2, FBXO11, PRDM16, BCL11B, MYH10, EBF2,
TRPC2, PITX1, COL11A2, SKI, CNGA2, FUZ, MTF2, ITGB8, COL11A1, VEGFA, MNT, TBX22, LASP1, LGALS1, ATF5, ALX3, IDS, MKS1, E2F4, CSF1R, TAPT1, DPH1, HYAL2, TTC8, TUBB2B,
MECP2, PFAS, CREBBP, OTX2, PTPN11, KMT2A, ACVR2A, ALPL, KLK4, ASCL1, FGFR3, LRIG1, LMO4, NFIC, CHUK, DNAH5, TMEM107, PTK7, HRAS, CSF1, SOX3, ACAN, INPP5E, BBS1, MIDN,
UBE3B, LRRK1, B3GNT2, DLX6, CASK, NECTIN3, EDNRA, SPTBN1, ALDH1A3, MIGA2, SLC39A13, EDNRB, WNT9B, ARSB, IFT25, ETV5, ADAMTS6, SPRY4, DLX2, SLX4, BCL2, CELSR1, ITGB1, SPI1, WNT5A,
PTPN9, OSTM1, NPHP3, KAT14, FGFRL1, FES, TRIP11, HAT1, IHH, ITGB1BP1, NOG, SLC27A4, RPS6KA3, TP63, TP73, IFT172, CFTR, DLX1, H2BC11, FOXI3, TGIF1, SP6, NF2, TSHZ1, LAMC2,
CRAMP1, EDA, BBS4, CASP9, B9D1, AP2B1, LHX8, UROS, MMP20, CKAP5, SHARPIN, FOXF2, TNFSF11, TBX3, MAP3K11, FGFR2, FOXG1, ANP32B, MSX1, NRP2, RHOBTB3, GRB2, CTNNBIP1, ITGAV, CHST14,
RECQL4, SH3PXD2B, SHH, RPGRIP1L, SPARC, CHL1, LTBP1, GJA1, WDR19, CTNNB1, AKAP9, EVC, ADAMTS2, TWIST2, EGFR, AMELY, DST, KRT4, SKOR2, GSX2, SOX11, NSD2, PBX1, PAX7, VPS54,
FLNA, MARVELD2, POU1F1, FEZF2, KAT6A, IFT27, OCA2, ROBO1, TRIM71, TRPM6, SLC4A2, CPAP, NFE2L2, LRP2, CSRNP1, CSNK2A1, FOXC2, TBX15, TWSG1, IFT140, HOXB8, SHROOM3, CCL13, FAM20A, NABP2,
NPR2, TNFRSF11A, NGFR, CRK, SETD5, DCTN5, DSC1, HOXB1, ALX4, POMGNT1, SFN, FREM1, ZMPSTE24, PTH1R, RFNG, TCOF1, DAAM2, KIF7, FRAS1, LAMA5, DISP1, BARX1, VANGL2

Link: http://www.informatics.jax.org/searches/Phat.cgi?id=MP:0003743
